Organism: Homo sapiens
Source: Enrichr library Rummagene signatures
Set type: gene sets mined from supplementary tables of open-access papers
Resource: https://rummagene.com/

Labelled up (644):
A4GALT, AAMDC, ABAT, ABCA7, ABCB9, ABCC2, ABCD1, ABCG1, ABHD17A, ABTB2, ACAP3, ACD, ACE, ACOT11, ADAM11, ADAMTS2, ADAMTSL4, ADCK5, ADM, ADORA2A, ADPRHL1, AHRR, AKAP12, ALDH1A2, ALDH2,
ALDH3B1, ALDH8A1, ALDOC, ALPK3, ANGPT2, ANGPTL4, ANK1, ANKDD1A, ANKFN1, ANKRD34A, ANO8, ANTKMT, ANXA9, AOC2, AOC3, AP3B2, AP5Z1, APBB3, APOBEC3B, APOBEC3D, APOBEC3F, APOBEC3G, APOBEC3H, APOL6, AQP3,
ARC, ARHGAP4, ARHGAP45, ARHGEF19, ARHGEF4, ARL4D, ARMC12, ARMC7, ARPC5L, ARSA, ARSG, ARTN, ASPNAT, ASS1, ATG9B, ATOH8, ATP1A3, B3GALT6, B3GNT4, B4GALNT3, B4GALNT4, BAHCC1, BAIAP3, BANP, BAX,
BBC3, BCAM, BCAR1, BCL3, BCOR, BIK, BIN1, BMP8A, BMP8B, BTD, C1R, C1S, C2, CA12, CABP1, CACNA1A, CACNA1B, CACNA1G, CACNA2D2, CACNA2D3, CACNB1, CACNG8, CALHM2, CAPN5, CARD9,
CARNS1, CATSPER2, CATSPERG, CATSPERQ, CBARP, CBLC, CCDC170, CCDC187, CCDC33, CCDC78, CCDC80, CCS, CD164L2, CD226, CDK2AP2, CDKL1, CDKN1C, CEBPA, CELF6, CELSR2, CEMIP, CEP295NL, CFAP119, CFAP57, CFB,
CHMP6, CHRFAM7A, CHRNA7, CHRNE, CISH, CKB, CLCN2, CLCNKA, CLCNKB, CLEC18A, CLEC18B, CLEC18C, CNNM4, CNTNAP1, COL13A1, COL1A1, COL27A1, COL6A1, COL9A3, COLQ, COMMD7, COQ10A, CORO6, CPTP, CRABP2,
CTSA, CUTC, CYBA, CYP2E1, DACT3, DALRD3, DAPK2, DBP, DDB2, DDIT4, DDN, DDR2, DECR2, DENND6B, DEPP1, DESI1, DGAT1, DISP3, DLEC1, DLG2, DLG4, DLL4, DLX2, DMGDH, DMPK,
DNAH1, DNAH17, DNAJB2, DNAJC5G, DNM1, DOC2A, DUOX1, DUOX2, DUSP28, DUSP7, EEPD1, EFCAB12, EFCAB6, EFEMP2, EFR3B, EGF, EGLN3, ELF3, ELMO3, EME2, ENO3, ENTREP3, EPHA8, EPHB2, EPHB3,
EPOR, EPPK1, EPS8L2, ESPN, ESR2, F8, FADS1, FADS3, FAM117B, FAM43A, FAM53B, FAM89B, FBXL13, FBXL19, FBXO2, FCGBP, FCHO1, FDXR, FGFR3, FHAD1, FHL3, FHOD3, FKBP10, FLOT1, FLT3LG,
FOSL2, FOXRED2, FRMPD2, FRMPD2B, FSTL3, GABRR2, GADD45B, GALE, GALNT16, GALNT18, GALT, GARIN1A, GAS7, GATA2, GDF11, GFPT2, GIPR, GLYCTK, GPR137, GPR156, GPR20, GPS2, GRAMD2A, GRIK4, GRIN2C,
GSDMD, HAGHL, HAP1, HAPLN3, HDAC10, HDAC5, HES2, HGH1, HIVEP3, HMGN2, HMOX2, HOGA1, HOXB6, HPCAL4, HPX, HRAS, HS6ST1, HSF4, HSPB1, HYAL1, IBA57, ICAM5, IDUA, IFI30, IFITM10,
IGFBP5, IHO1, IL11RA, IL17RC, INTS6, IRF1, IRF7, ISG20, ISYNA1, ITGA9, ITGAX, ITPK1, IZUMO4, KAZALD1, KCNAB2, KCNAB3, KCNC3, KCNJ12, KCNJ18, KCNK5, KCNN3, KCNQ2, KCNQ4, KCTD17, KDM4B,
KDM6B, KIAA1614, KIF5A, KIFC2, KLHDC8B, KLRG1, KNDC1, KRT7, KRT80, KRT86, L1CAM, LBHD1, LFNG, LGALS9, LGALS9B, LGALS9C, LIMD2, LMTK3, LONRF2, LOXL2, LRFN3, LRP1, LRRC56, LRRD1, LTBP2,
LTBP3, LTBP4, LTK, LY6E, LZTS2, LZTS3, MAGIX, MAMSTR, MAP1B, MAP3K11, MAP3K12, MAPK12, MARK4, MBD3, MBNL3, MCAM, MCRIP2, MDGA1, MEGF6, MEI1, MELTF, METRN, MFHAS1, MFSD12, MFSD2A,
MIEN1, MINAR1, MKNK2, MLLT6, MLXIPL, MMRN2, MNMIP1, MNT, MOB3A, MPND, MRC2, MRM1, MROH6, MSLN, MSX1, MUC16, MUC19, MUC20, MXD4, MYO7A, MYOM3, NABP1, NAPRT, NCKAP5L, NDRG4,
NDUFAF3, NES, NEU1, NEU4, NFKBIA, NGFR, NKD1, NLGN2, NLGN3, NLRC5, NME3, NOS1, NOS1AP, NOTCH1, NPTXR, NR3C2, NSMF, NUDT16L1, NUDT17, NXF1, OCEL1, ODAPH, OPLAH, ORAI2, OSR2,
P2RY2, PACS2, PAG1, PAPSS2, PATL2, PCSK5, PDE11A, PDZD2, PEG10, PGF, PHYHIP, PI15, PIK3IP1, PIK3R3, PILRB, PIPOX, PITPNM3, PKD1, PKD1L1, PLA2G4D, PLA2G4F, PLAT, PLB1, PLCB3, PLCD3,
PLCD4, PLCH2, PLEKHG4, PLEKHG5, PLEKHN1, PLEKHO2, PLEKHS1, PLIN5, PLSCR3, PLXNA3, PLXNB3, PNP, PNPLA2, PNPLA7, POLR2I, PORCN, PPFIA4, PPM1M, PPP1R3B, PRAM1, PRDM11, PRKAR1B, PROB1, PROM2, PRR12,
PRR5L, PRRT2, PSCA, PSPH, PTCH2, PTCHD4, PTGES, PTGS1, RAB11FIP3, RAB26, RABEP2, RABL2A, RABL2B, RARG, RASGRP2, RASSF5, RBM38, RELT, RET, RFPL1, RFPL2, RFPL3, RFPL4A, RFPL4AL1, RGS16,
RGS2, RHOBTB2, RHOV, RHPN1, RIMS2, RIN1, RNF207, RNF227, ROGDI, RPS6KL1, RUNX3, RXRA, S100A13, SAMD11, SAMD14, SAMD5, SARDH, SARM1, SCN1B, SCUBE1, SEC14L5, SELENOM, SEMA3B, SEMA3G, SEMA6C,
SEPTIN4, SERPINF2, SERTAD1, SETD1B, SH2D4B, SH3PXD2A, SH3TC1, SHC4, SIDT2, SIX5, SLC10A3, SLC16A6, SLC17A9, SLC1A3, SLC22A23, SLC25A1, SLC25A10, SLC25A42, SLC25A45, SLC26A6, SLC29A3, SLC29A4, SLC2A6, SLC2A9, SLC30A3,
SLC33A2, SLC39A4, SLC41A1, SLC43A2, SLC4A2, SLC6A8, SLC6A9, SLC75A1, SLC9A1, SMIM38, SNAI1, SNCG, SNED1, SNX22, SOCS1, SOCS3, SORBS1, SPEF2, SPIRE2, SPRED3, SRF, SRRM4, SSBP3, SSC4D, SSH3,
ST3GAL4, ST8SIA5, STING1, STON1, STON1-GTF2A1L, SULT1A1, SULT1A2, SULT1A3, SULT1A4, SYNDIG1L, SYNGAP1, SYNM, TAGLN, TBX3, TCIRG1, TEDC1, TEKT3, TENT5C, TFAP4, TGFB1, TGM1, TLCD1, TLCD2, TM7SF2, TMC6,
TMEM107, TMEM120A, TMEM132A, TMEM150A, TMEM169, TMEM37, TMEM8B, TMIE, TMPRSS4, TMTC1, TNFRSF25, TNK1, TNNT2, TNS2, TNS4, TOB1, TOB2, TOGARAM1, TPPP, TPRA1, TPRN, TPST1, TRAPPC1, TRIM26, TRIM3,
TRIM72, TRNP1, TSPAN33, TSPYL2, TTC22, TTYH2, TUBA8, TUBB3, TYMP, UAP1L1, UCP2, ULK1, UNC119, UNC13D, UNC93B1, UPP1, USH1G, VAMP1, VIPR1, VWA1, VWF, WDR81, WNK3, WNT10B, WNT2B,
ZBTB47, ZCCHC17, ZDHHC11, ZDHHC11B, ZDHHC14, ZEB1, ZFP36L2, ZFTRAF1, ZNF219, ZNF414, ZNF469, ZNF696, ZNF697, ZNF709, ZNF787, ZSCAN5A, ZSCAN5B, ZSCAN5C, ZSCAN5DP

Gene list: PMC8137146-elife-67305-supp4.xlsx-INTS1 mRNA Up noRT-gene log2FC
Study: PMC8137146
